# protein monoubiquitination

Organism: Xenopus tropicalis
Source: Gene Ontology annotations
Aspect: biological process
Evidence codes: IBA biological aspect of ancestor; IEA electronic annotation; ISS sequence or structural similarity

Addition of a single ubiquitin group to a protein.

Genes annotated directly (8):
- rbx1 (ring-box 1, E3 ubiquitin protein ligase): acts upstream of or within, IEA
- cul3 (cullin 3): acts upstream of or within, ISS
- dtl (denticleless E3 ubiquitin protein ligase homolog): acts upstream of or within, ISS
- klhl22 (kelch like family member 22): acts upstream of or within, IEA; ISS
- obi1 (ORC ubiquitin ligase 1): acts upstream of or within, IEA
- ube2w (ubiquitin conjugating enzyme E2W (putative)): acts upstream of or within, ISS; IEA
- rad18 (RAD18, E3 ubiquitin protein ligase): acts upstream of or within, IEA | involved in, IBA
- rnf220 (ring finger protein 220, gene 1): acts upstream of or within, IEA

Genes annotated directly: involved in, IBA (5):
- trim37 (tripartite motif containing 37)
- topors (topoisomerase I binding, arginine/serine-rich, E3 ubiquitin protein ligase)
- pex12 (peroxisomal biogenesis factor 12)
- ube3d (ubiquitin protein ligase E3D)
- fancl (FA complementation group L)

Identifier: GO:0006513
Synonyms: protein monoubiquitinylation; protein monoubiquitylation
Parent terms: is a protein ubiquitination
